Organism: Homo sapiens
Source: Harmonizome dataset Rummagene Transcription Factor Associations 2026
Set type: transcription factor
Association: gene-transcription factor associations from automated text-mining of biomedical literature
Measurement: association by text-mining

Genes (55):
- MEAK7 (MTOR associated protein MEAK7)
- TIGD7 (tigger transposable element derived 7)
- TIGIT (T cell immunoreceptor with Ig and ITIM domains)
- TIMD4 (T cell immunoglobulin and mucin domain containing 4)
- TIMELESS (timeless circadian regulator)
- TIMM10 (translocase of inner mitochondrial membrane 10)
- TIMM10B (translocase of inner mitochondrial membrane 10B)
- TIMM13 (translocase of inner mitochondrial membrane 13)
- TIMM17A (translocase of inner mitochondrial membrane 17A)
- TIMM17B (translocase of inner mitochondrial membrane 17B)
- TIMM21 (translocase of inner mitochondrial membrane 21)
- TIMM22 (translocase of inner mitochondrial membrane 22)
- TIMM23 (translocase of inner mitochondrial membrane 23)
- TIMM23B (translocase of inner mitochondrial membrane 23 homolog B)
- TIMM44 (translocase of inner mitochondrial membrane 44)
- TIMM50 (translocase of inner mitochondrial membrane 50)
- TIMM8A (translocase of inner mitochondrial membrane 8A)
- TIMM8B (translocase of inner mitochondrial membrane 8 homolog B)
- TIMM9 (translocase of inner mitochondrial membrane 9)
- TIMMDC1 (translocase of inner mitochondrial membrane domain containing 1)
- TIMP1 (TIMP metallopeptidase inhibitor 1)
- TIMP2 (TIMP metallopeptidase inhibitor 2)
- TIMP3 (TIMP metallopeptidase inhibitor 3)
- TIMP4 (TIMP metallopeptidase inhibitor 4)
- TINAG (tubulointerstitial nephritis antigen)
- TINAGL1 (tubulointerstitial nephritis antigen like 1)
- TINCR (TINCR ubiquitin domain containing)
- TINF2 (TERF1 interacting nuclear factor 2)
- TIPARP (TCDD inducible poly(ADP-ribose) polymerase)
- TIPIN (TIMELESS interacting protein)
- TIPRL (TOR signaling pathway regulator)
- TIRAP (TIR domain containing adaptor protein)
- TJAP1 (tight junction associated protein 1)
- TJP1 (tight junction protein 1)
- TJP2 (tight junction protein 2)
- TJP3 (tight junction protein 3)
- TK1 (thymidine kinase 1)
- TK2 (thymidine kinase 2)
- TKFC (triokinase and FMN cyclase)
- TKT (transketolase)
- TKTL1 (transketolase like 1)
- TKTL2 (transketolase like 2)
- TLCD1 (TLC domain containing 1)
- TLCD2 (TLC domain containing 2)
- TLDC2 (TBC/LysM-associated domain containing 2)
- TLE1 (TLE family member 1, transcriptional corepressor)
- TLE2 (TLE family member 2, transcriptional corepressor)
- TLE3 (TLE family member 3, transcriptional corepressor)
- TLE4 (TLE family member 4, transcriptional corepressor)
- TLE6 (TLE family member 6, subcortical maternal complex member)
- TLK1 (tousled like kinase 1)
- TLK2 (tousled like kinase 2)
- TLL1 (tolloid like 1)
- TLL2 (tolloid like 2)
- TLN1 (talin 1)

Gene set: PMC11328671-jitc-12-4-s003.pdf-403-TIGD6_TIGD6
Study: PMC11328671
